Transcription factor: ZBTB47 (zinc finger and BTB domain containing 47)
Species: Homo sapiens
Database: ChEA3 tissue library, innate immunity
Content: genes co-expressed with the factor in samples of this tissue

Co-expressed genes (300):
KIF1C, INPPL1, LIMK1, ATP6AP1, TMEM127, COLGALT1, PGAP6, PLXND1, ARAP1, PACSIN2, MOGS, NIBAN2, HMGXB3, DNAJC5, SLC4A2, TAOK2, LASP1, CERS2, FLII, MAN2B1, ESRRA, SFXN3, TRAF7, WDR81, NACC1,
SLC27A4, TNS3, PIEZO1, AP2A1, SNX12, TLN1, TMEM164, PIP5K1C, C2CD2L, CYFIP1, ABR, RNPEP, KIAA0930, NCKAP5L, TMEM250, SLC37A2, PLIN3, ITGB2, FKBP15, DNM2, PRKACA, MGAT4B, GNAI2, ALDH3B1, TMBIM1,
RAB5C, AP3D1, SLC39A1, UAP1L1, ANXA11, NDST1, ARRB1, PLEKHO2, SLC15A3, TBC1D9B, MYO1F, TCIRG1, CHPF2, HK3, ATOSB, LRP10, PC, ADCY3, PLD3, ZDHHC5, TFE3, KCNAB2, APLP2, FERMT3, RXRA,
CORO1B, MFN2, SETD3, KIFC3, TOR4A, SIRPA, TMEM129, M6PR, PLXNB2, LZTR1, UBTD1, EMILIN2, ADCK2, MYH9, ARRB2, PXN, GALNS, CLCN7, CSF1R, CLPTM1, VASP, CPT2, MAPKAPK3, ST14, GMIP,
NCKAP1L, NLRX1, NRROS, TBC1D2, EHBP1L1, NCEH1, CD276, SLC6A6, HTT, MKNK1, DEXI, SLC8B1, MAP7D1, SLC16A3, TGOLN2, LRP1, FAM78A, DEF8, CD81, G6PD, TGFBRAP1, SLCO2B1, SLC49A3, ITPK1, RHOBTB2,
PNKD, SDC1, CAMTA2, SH3BP1, PNPLA6, SPI1, MAP3K3, SNX33, CTDSP1, VWA5A, NECTIN4, PCYT1A, BCL2L2, KCNE3, ABCC3, ACOT2, CDIPT, FLNA, UPF1, GAS2L1, PLEKHB2, GBA1, RAPGEF1, IRAK1, VPS37C,
PDXK, ACTN1, USF2, NAGLU, FAM120A, RPS6KA1, ENG, LDB1, CLUH, DNASE1L1, ZBTB7B, HAVCR2, PHC2, WDR37, GRB2, ILRUN, SUN2, TRPV2, ITGAX, TEX261, SLC38A10, HSD3B7, IPO13, FAM20C, GGA1,
LZTS2, IL17RA, ASB13, SLC31A1, ZDHHC8, ACP2, FOXO4, ZNF646, GM2A, FUCA2, PHAF1, ATG7, KIAA2013, DOP1B, WDR1, TMEM86A, AGPAT3, ZDHHC7, PI4K2A, ITGA3, TOMM40, AP1B1, SH3BP5L, IQSEC1, TGFBR2,
NCLN, ZNF385A, MAFB, PLCB3, CHST11, RAB1B, MGAT1, TRAPPC14, EMILIN1, MCM3AP, GNA12, MYO9B, CD68, RTL8B, MRAS, SACK1H, MACROH2A1, TADA2B, MYO1C, GAA, STEAP3, APOE, PLCB2, TRIM65, TMEM63A,
RNPEPL1, ZNF710, MMP14, GASK1B, ANKRD63, ITGB5, PLEC, DGKQ, WDTC1, IQSEC2, CTSD, DLST, CTDNEP1, CSTB, MFSD12, CMTM3, TMEM94, HM13, ZNF319, PPM1H, ZYX, PHLDA3, ICMT, CTSB, HPCAL1,
ITGAM, SENP3, CTNS, SLC36A1, SLAMF8, ANXA2, CDK18, FGD5, SCAMP2, ZNF768, KLF16, CCR1, CSRP1, PHETA1, PPM1M, MAP3K11, TUBGCP2, CTSL, DGKZ, SLC39A13, CALHM2, SLC7A8, PLXNA1, TPRG1L, AP2M1,
IFNGR1, GALNT6, AFAP1L1, MAPK13, ZNF219, GUSB, COL8A2, ST6GALNAC6, KCNK13, SLC29A3, TBC1D2B, COPG1, CD84, SLC11A1, IMPDH1, BAHD1, CAPG, VAC14, HNMT, SLC26A11, SNX1, RETREG2, SH3BP2, GRK6, SLC12A4
